# ZNF544 (zinc finger protein 544)

Organism: Homo sapiens
Source: ChEA3 tissue library, lymphatic
Content: genes co-expressed with the factor in samples of this tissue

Co-expressed genes (300):
ZNF765, ZNF785, EFCAB11, ZNF605, GUSBP2, RRN3P3, ZNF790, PA2G4P4, SCAND2P, FRG1HP, ZNF573, NSUN6, ABRAXAS1, GUSBP1, RP11-58E21.1, PKD2L2, PIGL, SMIM8, ZNF701, RP11-146B14.1, DIS3L2, LRRC37A, ZNF345, ZNF875, PUS7L,
MRLN, RBM19, FBXO24, DIS3L, C2orf92, RBM4B, ZNF383, TIMM23B, LRIF1, NKAP, ARK2N, TMEM209, ZKSCAN7, HERC2P4, TTC5, CCDC32, RPS6KB2, DMAC2L, GANC, RP11-480I12.9, C3orf38, LRRC37A17P, PRR4, ERCC4, ZNF586,
DET1, RP11-10O17.1, ZNF566, SUGT1P2, WDR89, RP11-646I6.3, ZNF813, IPO5P1, RAD17, LINC01347, RP11-1023L17.1, TAC4, ZNF714, PIGBOS1, DNASE1, ZNF525, HLA-L, ALG14, CDC40, SGO1, NUP37, ZNF569, RBM12B, TMEM191C, ACBD6,
WDR93, ZBTB35, XKR4, RP1-274L7.4, ERCC8, ZNF415, XX-CR54.1, ZMYND10, TM4SF19, SPDYE1, ZNF674, ZNF596, THUMPD3, RRN3P2, AC092798.2, ZNF761, FDPSP7, RP11-100G15.12, ZSCAN5A, NBPF12, TRIM17, LINC00680, PCDHGA1, WARS2, MMP24,
GTF2H2C, RP11-33B1.1, L3MBTL1, TMF1, RP11-345P4.6, LASP1NB, ITFG2, RP5-1099D15.1, SLC25A51, SPDYE5, HMBOX1, STXBP4, RP11-252A24.2, ANKRD36C, HSPE1P10, MEAK7, NBPF11, OSGEPL1, GHRL, RP11-484L7.1, ZNF845, ZNF154, ULK4, BCDIN3D, GTF2IP12,
SLCO5A1, GTF2IP7, ZNF774, STPG4, CH17-472G23.2, MED28, ZC3H10, ZNF891, WHAMMP3, CEP41, AC005154.7, ZNF550, ZFAT, ZFP41, ERVK3-1, MLYCD, NCOR1, CCDC200, ZNF268, NMNAT1, ZNF718, RP11-15H20.8, SPDYE15, FAM221A, SNUPN,
ZFY, NUDT22, CNOT10, ZNF28, RPAIN, SPDYE2, BANP, ZNF717, SPDYE2B, UBOX5, PARGP1, ZNF286B, TPTE2P2, ADPRHL1, PFN1P8, SRGAP2, DUS2, TINCR, POLR1HASP, ZNF141, MTERF1, SNAPC5, GNL3L, CREB1, TNFRSF10A,
MRPL46, RP11-504P24.3, SDHAP1, LONP2, CSNK1G1, RP11-27I1.4, NOL12, RSRC1, RPS10P16, CCDC180, C14orf93, C12orf60, C6orf47, SUGT1, MCPH1, CWC15, OR7E38P, MOCS3, RP3-461F17.3, CHST12, ZNF546, CROCCP3, USP10, RP11-65N13.6, FAM161B,
SHQ1, ZC3H6, PRSS3P1, RP11-134G8.6, OBI1, RP11-177B4.1, RP11-453E17.3, LRRC37A6P, ZNF140, WASHC2EP, ZNF529, RP1-283E3.4, KDM4A, ATP2A1, CWF19L1, WDR77, RP11-401E9.3, TAF1, SLX4, RP11-124L9.2, BMS1P2, EIF4ENIF1, CROCCP2, ZNF608, LIMD1,
ZSCAN32, ZNF283, RP11-458D21.5, PARG, LRRC37BP1, PFN1P2, RP11-686G8.1, ALG1L2, BPIFB9P, SCLY, IL9RP3, C10orf143, ARMH4, BMS1P1, NVL, KNOP1, OR7E126P, PDPK2P, BMS1P4, BEND3P1, KIAA2012, DLEU1, SNF8, ANOS2P, CASP8AP2,
CTD-3105H18.18, PLEKHM3, THAP9, RP11-106M3.2, FAM204A, CHRNA5, NME6, RP11-384K6.6, SMG1P6, THTPA, METTL17, STARD5, IQANK1, ZNF519, SLC9A7, ZNF385C, KRT18P31, LCORL, PRPF31, MRPS31, SUGT1P3, MATN1, HAUS5, TMEM161B, AC093642.5,
RBM5, RP11-98J23.2, POLR1H, GNRHR, AGAP5, GFOD3P, GPATCH2L, WDR24, ZNF969P, SERGEF, SHISAL2A, RP11-1070B7.1, COX7BP2, ERICH6, RHOF, FER1L5, GAPDHS, JRK, CHMP4A, EDRF1, ZNF626, NCBP3, RPP38, MRPS31P4, ATP2C2
